# glycosaminoglycan metabolic process

Organism: Xenopus tropicalis
Source: Gene Ontology annotations
Aspect: biological process
Evidence codes: IBA biological aspect of ancestor; IEA electronic annotation

The chemical reactions and pathways involving glycosaminoglycans, any of a group of linear polysaccharides composed of repeating disaccharide units.

Genes annotated directly (2):
- hexb (hexosaminidase B (beta polypeptide)): involved in, IBA
- gns (glucosamine (N-acetyl)-6-sulfatase): acts upstream of or within, IEA

Further genes annotated to more specific terms (30):
b3galt6 b3gat3 b4galt7 cemip2 gusb has-rs has1 has2 hs3st1 hs3st1l hyal1 hyal2 hyal4 itih2 itih3 itih5 itih6 LOC100485630 lyg2 pglyrp1 pglyrp1l pglyrp2 pxylp1 sgsh spam1
tgds ugdh ugdhl uxs1 zbtb40

Identifier: GO:0030203
Synonyms: glycosaminoglycan metabolism
Parent terms: is a aminoglycan metabolic process
Child terms with annotated genes: peptidoglycan metabolic process (5); glycosaminoglycan biosynthetic process (14); glycosaminoglycan catabolic process (12); hyaluronan metabolic process (14)
